Gene set: retinal rod cell development (GO:0046548)
Species: Danio rerio
Database: FishEnrichr library GO Biological Process GeneRIF Predicted zscore
Set type: genes predicted for the term from their co-expression with genes already linked to it

Genes (73):
- gja10b (gap junction protein alpha 10 b)
- ndrg4 (NDRG family member 4)
- fezf2 (FEZ family zinc finger 2)
- hif1ab (hypoxia inducible factor 1 subunit alpha b)
- rax (retina and anterior neural fold homeobox)
- cep290 (centrosomal protein 290)
- vax2 (ventral anterior homeobox 2)
- six3b (SIX homeobox 3b)
- clstn1 (calsyntenin 1)
- pdha1b (pyruvate dehydrogenase E1 subunit alpha 1b)
- cdc14aa (cell division cycle 14Aa)
- gnb5b (G protein subunit beta 5b)
- epas1b (endothelial PAS domain protein 1b)
- vsx1 (visual system homeobox 1 homolog, chx10-like)
- bdh2 (3-hydroxybutyrate dehydrogenase 2)
- prnpa (prion protein a (Kanno blood group))
- gatd3l (glutamine amidotransferase class 1 domain containing 3, like)
- otx2b (orthodenticle homeobox 2b)
- camk1gb (calcium/calmodulin dependent protein kinase IGb)
- crb1 (crumbs cell polarity complex component 1)
- ndrg1b (N-myc downstream regulated 1b)
- crhb (corticotropin releasing hormone b)
- glra1 (glycine receptor, alpha 1)
- dmxl2 (Dmx like 2)
- cntn1b (contactin 1b)
- opn1lw1 (opsin 1 (cone pigments), long-wave-sensitive, 1)
- fscn2b (fascin actin-bundling protein 2, retinal b)
- tp53bp2b (tumor protein p53 binding protein, 2b)
- pax6a (paired box 6a)
- opn1lw2 (opsin 1 (cone pigments), long-wave-sensitive, 2)
- prdm1a (PR domain containing 1a, with ZNF domain)
- irx4a (iroquois homeobox 4a)
- gjd2b (gap junction protein delta 2b)
- hmx1 (H6 family homeobox 1)
- stra6 (signaling receptor and transporter of retinol STRA6)
- thrb (thyroid hormone receptor beta)
- mab21l1 (mab-21-like 1)
- nme2a (NME/NM23 nucleoside diphosphate kinase 2a)
- unc119a1 (unc-119 lipid binding chaperone a1)
- crb2a (crumbs cell polarity complex component 2a)
- pmelb (premelanosome protein b)
- robo2 (roundabout, axon guidance receptor, homolog 2 (Drosophila))
- cacna1da (calcium voltage-gated channel subunit alpha1 Da)
- atp6v0cb (ATPase H+ transporting V0 subunit cb)
- nrl (neural retina leucine zipper)
- guca1ab.1 (guanylate cyclase activator 1Ab.1)
- lrp2a (low density lipoprotein receptor-related protein 2a)
- six7 (SIX homeobox 7)
- pde6c (phosphodiesterase 6C, cGMP-specific, cone, alpha prime)
- gnb1a (G protein subunit beta 1a)
- elovl4b (ELOVL fatty acid elongase 4b)
- rhol (rhodopsin, like)
- rbp3 (retinol binding protein 3)
- vamp2 (vesicle-associated membrane protein 2)
- opn4.1 (opsin 4.1)
- hs3st3l (heparan sulfate (glucosamine) 3-O-sulfotransferase 3-like)
- chrna6 (cholinergic receptor, nicotinic, alpha 6)
- slc17a7a (solute carrier family 17 member 7a)
- nlk2 (nemo-like kinase, type 2)
- inab (internexin neuronal intermediate filament protein, alpha b)
- tfap2a (transcription factor AP-2 alpha)
- scinla (scinderin like a)
- vsx2 (visual system homeobox 2)
- slc6a9 (solute carrier family 6 member 9)
- calb2b (calbindin 2b)
- sema6d (semaphorin 6D)
- mlc1 (modulator of VRAC current 1)
- pax6b (paired box 6b)
- isl1a (ISL LIM homeobox 1a)
- lhx4 (LIM homeobox 4)
- rho (rhodopsin)
- itgb8 (integrin subunit beta 8)
- foxo4 (forkhead box O4)
